Organism: Homo sapiens
Source: Enrichr library Achilles fitness
Set type: genes whose shRNA knockdown changes the fitness of a cancer cell line more than in other lines
Resource: http://www.broadinstitute.org/achilles

Fitness increased (165):
ABCA7 ABCC5 ACSL6 ADAMTSL4 AFF1 AIRE AKT2 ALDH8A1 ALX4 ANK1 AOX1 APEX1 ARHGAP20 ARL1 ARNT ARPC1B ATP12A ATP2C1 BARHL1 BIRC8 BLOC1S5-TXNDC5 BRPF3 BRWD1 CASP5 CBFA2T3
CCAR2 CCNC CCND3 CDC14C CDC37 CDH3 CDK19 CDKN1C CETP CIB3 CIRSR CLCA1 CSE1L CTSC CWC15 CYP1A2 CYP2A13 DCHS1 DCT DDX19B DDX46 DDX60 DNAH5 DOP1A DPRX
DRD2 DTD2 DUS3L ECEL1 EFCAB11 EFEMP1 EOMES ERBIN FBXO9 FBXW11 FOXA1 GATAD2A GIMAP4 GIT2 GNA14 GPR155 GTF2A1L GTSE1 H2AC17 HAS1 HCFC2 HIC1 HK2 HLA-DMB HPGDS
HS3ST3B1 HSPA9 HTT IDH2 IFNA14 IFNA5 IFNA8 IFNK IL21 IL26 IRF8 ITPKA KCTD10 KLF5 KRT28 LDHB LEO1 LILRA4 LIN52 LRRFIP2 LSM6 LUZP4 MECP2 METTL14 MON1B
MRM3 MS4A2 MYH9 MYO18A NAAA NECAB2 NIN NLRP3 NRF1 NTSR2 ONECUT1 OR2AK2 OR2G3 OR2J2 OR3A1 OTUD7A PAN3 PARP14 PAWR PLA2G6 POLA2 POLD1 PPM1D R3HDM2 RAB19
RAB6B RANBP9 RBM17 RGS18 RHOA RICTOR RNF40 ROCK2 RPAP1 RRAGA RRM2 RSAD1 SCN1B SEC23B SIRT5 SLK SON SRM SSB TAF8 TAOK1 TDRD9 TMEM9 TMEM94 TPCN2
TRIM49 TRIM60 TRIML1 TUBG1 TXNDC5 USP17L4 USP7 WDR11 YPEL2 ZMYND11 ZNF227 ZNF43 ZNF729 ZNF79 ZNRF2

Fitness decreased (100):
ABCC3, AHCYL1, ALDH9A1, ANKEF1, ANXA8L1, ASNS, ATP6V1B2, AVIL, BRF2, BRSK2, CACNG2, CASP7, CASP8AP2, CCND2, CCNL1, CD58, CDK9, CHRNB2, CHST14, CIB2, CLDN18, COX11, COX8A, CRKL, CRMP1,
CRYBB2, CX3CR1, CYB561, CYC1, CYLD, DCLK3, DCLRE1C, DHRS4, DIO2, DLAT, DOCK5, EBAG9, EDF1, ERCC8, ESM1, FERMT1, GALNT18, GJA9-MYCBP, GREB1, GTPBP3, GUCY2F, H2AC11, HMGCS2, HNF1B, HNRNPH3,
IFI16, IL16, IMPDH2, ITGA2B, KDM3B, KIF17, KRAS, L3MBTL1, LOC441528, LOC442028, NELL1, NINJ1, NPRL2, NPTN, ONECUT2, OR8A1, PABPC1, PAFAH1B1, POLR3G, RAB40B, RBBP7, RBM47, RPS15, SCAP, SLC2A5,
SMARCA4, SMU1, SREBF1, SRPK1, SULT4A1, SUPT16H, TCF20, TEAD1, TEAD3, TMED2, TMEM209, TMPO, TP53, TRPM6, TSC22D2, TTF2, TXN, TXNRD1, UBC, UIMC1, USPL1, WNK1, ZBTB25, ZNF41, ZNF8

Gene list: CFPAC1-pancreas
